GOBP_POSITIVE_REGULATION_OF_ALPHA_BETA_T_CELL_PROLIFERATION
Homo sapiens, MSigDB 2026.2.Hs, GO biological process

positive regulation of alpha-beta T cell proliferation

Exact source: GO:0046641

Members (18):
EBI3, IL12RB2, XCL1, HLA-E, HLA-A, IL12A, TGFBR2, CD55, IL12B, TNFSF4, RASAL3, CCR2, IL23A, CD81, LGALS9, IL18, IL12RB1, IL23R
